Organism: Homo sapiens
Source: miEAA, miRTarBase mature

microRNAs (25):
- hsa-miR-1207-3p
- hsa-miR-4533
- hsa-miR-5586-3p
- hsa-miR-185-5p
- hsa-miR-4725-3p
- hsa-miR-3135b
- hsa-miR-4267
- hsa-miR-3915
- hsa-miR-5586-5p
- hsa-miR-423-3p
- hsa-miR-3928-3p
- hsa-miR-615-3p
- hsa-miR-6876-5p
- hsa-miR-4476
- hsa-miR-5192
- hsa-miR-4693-3p
- hsa-miR-3202
- hsa-miR-6780b-5p
- hsa-miR-4271
- hsa-miR-3179
- hsa-miR-1252-5p
- hsa-miR-6783-5p
- hsa-miR-4306
- hsa-miR-4644
- hsa-miR-193b-3p

microRNA set: ZFYVE27
